Astro L1-6 Fgfr3 Aqp1 (id:51)
Homo sapiens, Enrichr library HuBMAP ASCT plus B augmented w RNAseq Coexpression

Set type: marker genes of a cell type
Resource: https://hubmapconsortium.github.io/ccf-asct-reporter/

Genes (93):
FAM114A1, SLIT2, PDLIM4, NAV2, COL1A1, CNN3, GLI3, ANTXR1, FAT1, COL6A1, SRPX, FKBP9, DKK3, PHLDB1, DPYSL3, YAP1, NRP2, LAMA4, CCDC80, FAP, PRICKLE2, OSMR, NAV1, PCDHGC3, TMEM47,
ARSJ, PLAT, COL16A1, COL5A1, AXL, SFRP1, GJA1, GLI2, TNC, SYDE1, BOC, EGFR, SNAI2, LUM, FRMD6, CSPG4, THBS2, PTN, RND3, PTPN21, COL5A2, FSTL1, BICC1, TEAD1, THY1,
PDGFRA, PRRX1, POSTN, AMOTL2, ANGPTL2, CHST3, FBXL7, COL4A2, PCDH18, MMP14, FIBIN, CLMP, LAMB1, MXRA5, COL1A2, HTRA1, COL12A1, COL4A1, PAMR1, TIMP3, CDH11, GNG12, PARVA, FBN1, LOX,
WNT5A, DDR2, ADAMTS12, SRPX2, ADAMTSL1, RAI14, MMP2, EDIL3, IGFBP5, VEGFC, HAS2, WWTR1, CALD1, GPX8, COL3A1, PALLD, FN1, EDNRA
